GO term: pyruvate dehydrogenase (acetyl-transferring) kinase activity
Species: Sus scrofa
Database: Gene Ontology annotations
Description: Catalysis of the reaction: ATP + L-seryl-[pyruvate dehydrogenase E1 alpha subunit] = ADP + H+ + O-phospho-L-seryl-[pyruvate dehydrogenase E1 alpha subunit].
Identifier: GO:0004740
Parent terms: is a protein serine/threonine kinase activity
Aspect: molecular function
Evidence codes: IBA biological aspect of ancestor; IEA electronic annotation

Genes annotated directly (5):
- BCKDK (branched chain keto acid dehydrogenase kinase): enables, IBA
- PDK1 (pyruvate dehydrogenase kinase 1): enables, IBA
- PDK2 (pyruvate dehydrogenase kinase 2): enables, IBA; IEA
- PDK3 (pyruvate dehydrogenase kinase 3): enables, IBA; IEA
- PDK4 (pyruvate dehydrogenase kinase 4): enables, IEA; IBA
